Disease: Muscle Rigidity
Species: Homo sapiens
Database: DisGeNET, curated associations
UMLS: C0026837
Class: Sign or Symptom

Associated genes (5):
- GCH1 (GTP cyclohydrolase 1): score 0.40; CTD; 1 papers
- PDE8B (phosphodiesterase 8B): score 0.40; CTD; 1 papers
- CYP2D6 (cytochrome P450 family 2 subfamily D member 6 (gene/pseudogene)): score 0.30; CTD; 1 papers
- NPY (neuropeptide Y): score 0.30; CTD; 1 papers
- NTS (neurotensin): score 0.30; CTD; 1 papers
